methylumbelliferyl-acetate deacetylase activity
Rattus norvegicus, Gene Ontology annotations

Catalysis of the reaction: 4-methylumbelliferyl acetate + H2O = 4-methylumbelliferone + acetate + H+.

Identifier: GO:0047374
Parent terms: is a deacetylase activity; is a carboxylic ester hydrolase activity
Aspect: molecular function
Evidence codes: ISO sequence orthology

Genes annotated directly (2):
- Ces1d (carboxylesterase 1D): enables, ISO
- Ces2h (carboxylesterase 2H): enables, ISO
